Organism: Homo sapiens
Source: Orphanet rare diseases and associated genes

Associated genes (11):
- COL1A1 (collagen type I alpha 1 chain): disease-causing germline mutation(s), PMID:21438135 PMID:20301472
- COL1A2 (collagen type I alpha 2 chain): disease-causing germline mutation(s), PMID:21438135 PMID:20301472
- CRTAP (cartilage associated protein): disease-causing germline mutation(s), PMID:21438135
- FKBP10 (FKBP prolyl isomerase 10): disease-causing germline mutation(s), PMID:21438135 PMID:25046257
- MBTPS2 (membrane bound transcription factor peptidase, site 2): disease-causing germline mutation(s), PMID:27380894
- PPIB (peptidylprolyl isomerase B): disease-causing germline mutation(s), PMID:21282188
- SERPINF1 (serpin family F member 1): disease-causing germline mutation(s), PMID:25046257
- SP7 (Sp7 transcription factor): disease-causing germline mutation(s), PMID:21438135
- SPARC (secreted protein acidic and cysteine rich): disease-causing germline mutation(s), PMID:26027498
- TMEM38B (transmembrane protein 38B): disease-causing germline mutation(s), PMID:23313006 PMID:25046257
- WNT1 (Wnt family member 1): disease-causing germline mutation(s) (loss of function), PMID:23434763 PMID:25046257

Disease: Osteogenesis imperfecta type 4
A moderately severe form of osteogenesis imperfecta characterized by increased bone fragility and low bone mass that clinically manifests from infancy as susceptibility to bone fractures, short stature, mild to moderate scoliosis in most, gray-blue or white sclera, and dentinogenesis imperfecta.
Identifier: ORPHA:216820
Parent terms: is a Osteogenesis imperfecta; is a Rare disease with dentinogenesis imperfecta; is a Rare disorder with pigmented sclera
